D-2-hydroxyglutaric aciduria 1
Xenopus tropicalis, Alliance of Genome Resources disease annotations

A D-2-hydroxyglutaric aciduria that has material basis in homozygous or compound heterozygous mutation in D2HGDH on 2q37.3.

Identifier: DOID:0111351
Synonyms: D2HGA1; D2HGDH-RELATED CONDITION
Parent terms: is a D-2-hydroxyglutaric aciduria; is a autosomal recessive disease
Evidence codes: IEA electronic annotation

Associated genes (1):
- d2hgdh (D-2-hydroxyglutarate dehydrogenase): implicated via orthology, IEA based on D2HGDH (Hsa)
